GO term: peroxisomal membrane
Species: Nakaseomyces glabratus CBS 138
Database: Gene Ontology annotations
Description: The lipid bilayer surrounding a peroxisome.
Identifier: GO:0005778
Synonyms: peroxisome membrane
Parent terms: is a microbody membrane; part of peroxisome
Child terms with annotated genes: extrinsic component of intraperoxisomal membrane (2)
Aspect: cellular component
Evidence codes: IEA electronic annotation; ISO sequence orthology

Genes annotated directly (13):
- CAGL0H04455g: located in, IEA
- PEX10 (ubiquitin-protein ligase peroxin 10): located in, ISO PMID:16978390
- PEX11 (Pex11p): located in, ISO PMID:16978390
- PEX13 (peroxin PEX13): located in, ISO PMID:16978390
- PEX14 (Pex14p): located in, ISO PMID:16978390
- PEX17 (Pex17p): located in, ISO PMID:16978390
- PEX19 (Pex19p): located in, ISO PMID:16978390
- PEX2 (ubiquitin-protein ligase peroxin 2): located in, ISO PMID:16978390; IEA
- PEX25: located in, ISO PMID:16978390
- PEX29 (Pex29p): located in, ISO PMID:16978390
- PEX3 (Pex3p): located in, ISO PMID:16978390
- PEX5 (Pex5p): located in, ISO PMID:16978390
- PEX8 (Pex8p): located in, ISO PMID:16978390

Further genes annotated to more specific terms (1):
- CAGL0L10736g
